Organism: Homo sapiens
Source: PathWhiz, Enrichment Map gene sets

Genes (47):
KCNJ8 KCNQ1 ATP1B3 CACNA1G ATP1A3 CHRM2 CACNA1C KCNA5 KCND3 ATP2A2 KCNJ4 KCNH2 ATP1A2 SNTA1 ABCC8 KCNJ3 SLC8A1 ABCC9 ATP1B2 KCNE2 ATP1B1 CACNB1 SCN5A ATP1A4 RYR2
TPM1 SNTB1 KCNK1 DLG1 HCN4 ATP1A1 PLN SNTB2 PRKACA FXYD2 TPM2 PRKAR1A ATP1B4 KCNJ5 ALG10B KCNIP2 CACNA1H KCNE1 KCNJ2 KCNJ11 CACNA2D2 ADRB1

Pathway: Procainamide (Antiarrhythmic) Action Pathway
Identifier: PW000377
